Organism: Escherichia coli K-12
Source: Gene Ontology annotations
Aspect: biological process
Evidence codes: IBA biological aspect of ancestor; IMP mutant phenotype

Genes annotated directly (2):
- xylA (xylose isomerase): acts upstream of or within, IMP PMID:6325179; IMP PMID:6330500 | involved in, IBA
- xylB (xylulokinase): acts upstream of or within, IMP PMID:6320721

GO term: D-xylose catabolic process
The chemical reactions and pathways resulting in the breakdown of D-xylose, a naturally occurring plant polysaccharide.
Identifier: GO:0042843
Synonyms: D-xylose breakdown; D-xylose catabolism; D-xylose degradation
Parent terms: is a pentose catabolic process; is a D-xylose metabolic process
